Organism: Homo sapiens
Source: Harmonizome dataset DISEASES Text-mining Gene-Disease Association Evidence Scores
Set type: disease
Association: gene-disease associations from automated text-mining of biomedical literature
Measurement: association by text-mining

Genes (35):
HSF4 MVK MEFV CRP NLRP3 IL18RAP TNFRSF1A C1QB FGG IL1RN TOB1 AIM2 IL12RB1 CD8B SLC25A16 S100A12 IFNGR1 LUM SUMF2 CXCL10 CYBA ELANE CCL4 DPT SERPING1
BTK CXCL9 NOD2 LGALS3 MTSS1 CAT CARD17P ALPG ALPP ALPL

Gene set: cervical adenitis
